Organism: Schizosaccharomyces pombe
Source: PomBase single-locus phenotype annotations

Genes whose perturbation gives this phenotype (1):
- shr3 (chaperone protein Shr3): shr3delta (deletion, cell growth assay) PMID:11069779

Phenotype: decreased phenylalanine import during vegetative growth
A cellular process phenotype observed in the vegetative growth phase of the life cycle in which the import of phenylalanine into the cell occurs to a lower extent than normal.
Identifier: FYPO:0008016
Synonyms: decreased L-phenylalanine import across plasma membrane; decreased phenylalanine import across plasma membrane
Parent terms: is a decreased amino acid import during vegetative growth
